Organism: Homo sapiens
Source: Enrichr library Rummagene signatures
Set type: gene sets mined from supplementary tables of open-access papers
Resource: https://rummagene.com/

Labelled up (822):
LAMC2, DPYSL5, RBM45, ABHD15, DDX11L8, RCHY1, CLIC4, KDM2B, TMCO4, RFC5, PRDX1, GNAI3, NSD2, TTI1, NSDHL, S100A7, COX7A2P2, TBL1Y, CNPY4, ARHGAP10, CTNNBL1, KDM6A, PARP2, LAMB3, ABHD17B,
CBFB, LSM12, ABHD3, AP2S1, XPO1, FMNL1, EIF3K, BRI3BP, DCK, GGT1, VPS35, NNMT, IPO7, KANSL2, RMI1, ZDHHC6, ADK, EXOC8, PRKAG1, CFAP20, NET1, CALML5, HARS1, ECHDC1, SIMC1,
PPP2R5A, NAA25, SH2B1, GSTP1, S100A7A, CSGALNACT2, HSBP1, YWHAZ, BOLA2B, NUDC, COQ6, KRT10, OTUB1, HBA1, EIF2AK3, XPO7, RENBP, THAP4, LCOR, CSF2RA, FLG2, GMFB, RFC3, SAAL1, ABLIM1,
GDI2, KRT1, REEP5, IPO4, BOLA2, XPO6, GSTK1, NME1-NME2, POLR2C, DXO, PTMS, BNIP3L, NHP2, COL13A1, CCT7, CENPI, AKR1B1, ATXN10, PHRF1, PHB1, RGS10, FGD6, LTBR, PPP1CC, CASP6,
PFDN1, NARS1, APEX2, SRP9, RPS17, BLTP1, RPS13, HDAC4, MED4, UBLCP1, URB2, CSE1L, NELFB, WDR6, YWHAG, TRAP1, BCCIP, PPL, GGTLC3, SPRYD7, VPS16, PPP1CA, TM4SF4, NCBP2, RPE,
NUP85, MRPS27, MT1X, UBE2W, NDUFA10, BTF3, PHKB, IPO5, NOG, PRKCZ, TXNDC12, RAP1GDS1, ANP32A, LRP10, KPNA6, NSL1, DCTN3, GLRX3, PJA1, CHMP5, TELO2, PLEC, COX5A, BCL9, NIBAN3,
NXNL1, TBL1X, CUL1, CLEC16A, GGTLC2, NAA35, KCTD12, PSMD10, ANXA5, OXA1L, ALG13, SCRN3, ARMC6, SSH1, APOA1, KPNB1, MIPEP, EEF1E1, TBCA, ARID4A, SPAG8, GNPAT, IPO9, MANF, CCZ1B,
ARMC1, EDIL3, FYN, NDUFS3, CHMP1A, GIPC1, NFRKB, FAR1, EIF3E, PGAM1, RAB6C, CAPG, AEBP2, NOPCHAP1, UBE2E2, SLC31A1, UQCRHL, RAB6A, SNRPA1, DAP3, TGM3, RMC1, PCDHGC3, S100A13, PLEKHG1,
SNRPD3, CARNMT1, MED20, RBM38, CADPS2, COMT, COPS8, SLC16A3, DDAH1, CFL1, PSMD12, NUCKS1, CDC45, OR6C65, SAR1A, ESCO2, RILPL1, PRIM1, VPS33A, NDUFS8, RPL10A, XPO4, KRT6B, RANBP6, PDCD5,
CDH11, ELMO2, PSME3, RABGGTA, PYGB, CHP1, DDX12P, PGAM4, UQCRH, RLF, ANP32CP, ALKBH1, ARHGAP1, TTC27, KRT77, ISCA2, PSMC6, ATP6V1G1, RBBP9, TMBIM1, DCUN1D1, COPG1, LANCL2, ATG3, CDA,
SLC41A3, YWHAQ, HARS2, S100A7P3, AP1G2, KRT14, TXNDC9, PPP4C, DNAJC21, BZW1, HELLS, CCT4, CENPV, ANP32E, MTF1, RAB18, FASTKD4, ANXA1, MMS19, UMPS, SKIC3, PMVK, FEM1A, EEF1A2, ROR1,
LTBP1, COPS2, PFDN5, LSM2, TOR4A, EFHD2, TRPS1, TMEM237, SPRYD4, SH2D4A, NVL, TNPO1, MRPL10, RPL38, JUP, SETSIP, NDUFA8, HAT1, PRMT1, ARHGAP24, RPLP0, DTWD2, MCAT, CUL5, ATP6V0D1,
SNX5, DDX11, TPM3, POLR2I, IGF2, CRIM1, COL12A1, TYMS, CCZ1, PSMD13, S100A8, ZNF768, TBC1D22A, DTWD1, AHCY, TNFRSF10C, NHERF2, MRPL12, CS, FERMT1, DUSP11, ERP29, F2RL1, RCN2, PRKACA,
TMEM259, PSMF1, S100A6, ADSL, EIF2B1, ANKRD40, RAB5C, LIN37, TTC4, BANF1, ADPRS, SNX12, WASHC4, RAB5A, HAUS7, FLNB, ISY1-RAB43, CIP2A, POR, DNAJC17, SBSN, GPS1, SH3BP5L, ZMYND11, ZSCAN26,
LYZ, ACTR6, S100A9, ANXA2P2, LGALS7, MRPL17, SUMF1, ENO1, CMPK1, HEATR1, MSL1, UNC13D, GPX8, ARPC4, BAG2, SRPRB, GGTLC1, XPOT, ZDHHC17, ZNF217, PSMC3, RAB3IL1, GEMIN4, DKK1, NDUFA5,
SENP6, AXL, GTF3C3, SPEG, VBP1, SGMS2, CLPB, IMP4, ADAMTS1, TRMT112, VPS33B, KPRP, PTX3, CRNKL1, HBA2, ZNF185, PPP1R7, ZW10, FGA, HRNR, CDK5, ZMAT2, EIF4A1, PRDX6, GGT3P,
MAGOHB, SAR1B, NEIL2, ATP6V1C1, NDUFC2-KCTD14, ADGRF5, DSG1, RAB5B, GALNT5, RPS3, MRPS26, ZCCHC7, GSTM3, FHOD3, CCK, ATP5PB, ACP1, BOD1L2, PSMA7, NABP1, TMCO1, CWC25, YWHAE, CCT6A, ACTN1,
NCAPH, KRT78, COG8, BCL7A, TNFRSF10D, CRYZL1, SUCO, RAB6D, UBE2D1, POP4, FABP5, DONSON, SYAP1, VSIR, KRT6C, H1-2, MRPL44, FABP5P3, ZNHIT2, PHC3, MTRFR, MED12L, MAPK14, IQGAP3, RAB38,
AP4B1, MOCS2, SNRPG, KRT2, YKT6, CDC42SE1, ANXA6, DPP8, FAM50A, TSLIG3C, NIBAN1, FKBPL, B4GALT3, RUVBL2, COX7A2, PLS3, MRS2, PFDN2, SPINT2, QSER1, RRM2, NPM1, TNFRSF10A, PPFIBP1, RPS5,
DDRGK1, PHYHD1, CCDC186, MYL6, HASPIN, IBTK, METAP2, TMEM101, PCLAF, SFN, SLC7A11, SYDE1, NLN, RNF146, INTS11, TNPO2, PPP2R5E, DPYD, PDCD2, TUBGCP2, LRPPRC, POLE, MROH1, KRT80, SYNPO,
APRT, GSS, PRKACB, PKP2, S100B, BZW2, HYI, UCHL3, CIC, ASPHD1, TLK1, KRT16, SUB1, RANGAP1, DCAF15, LGALS7B, AKT1S1, SLC29A1, PSME1, PEA15, AIP, DMAC2, SET, DNM2, RPEL1,
KRT17, RPA3, STK38, PSMA1, DNM1L, SNRPE, SLC38A1, INTS8, ATAD1, APOB, NCBP2L, PSMC4, WASHC5, ZNF22, ZWILCH, RUNX1, KAT5, STXBP3, EIF1, AP3S1, SUOX, LRRFIP1, ABCF3, CCT2, SEMA7A,
EPS8L2, TALDO1, BLTP3A, FDPS, APOE, KRT9, RIMOC1, UBL5, FSCN1, NCOA4, EIF3L, GSTT2B, SUCLG2, GNA13, CYP51A1, KRT13, DDAH2, SNX6, CTNNAL1, PYCR2, NIPSNAP3B, TMEM171, ABHD10, DYNC2I1, SMYD3,
FAHD1, TNFRSF10B, SAMD9L, TIMM10, TIMM8B, MIF, SYNE3, NEXN, MFN2, ATG2B, IRAK2, NUB1, TRIP13, OAT, LIMD1, ECHS1, CBR3, DSP, DUT, GSTO1, TPM1, POLE2, SEC22B, MT-ND5, ANXA4,
GNAI2, SF3B6, COPZ1, NME2, MTX2, TSR3, UQCRB, KRT7, SCCPDH, GOLPH3, RDH13, PPP2R1A, MAPRE3, ARPC2, GNA11, MNT, CDK6, PCGF5, PRR11, RERE, CYRIB, TIGAR, PLAU, NDUFC2, TSN,
S100A10, HNMT, COXFA4, ANP32B, ARHGEF11, NSD3, DHRS7, IQSEC1, FARSA, EPHA2, TRMT10C, EIF4A3, FADS3, CKS1B, SNAP29, GSTT2, ORC4, NEO1, COPS3, FGB, YIPF3, FRMD6, LRRC1, KRT5, NCAPG2,
NR2F2, TSPAN8, PDE6D, CYBA, NCKAP1, CCT3, BOD1, AKR1A1, EXOSC7, YIPF4, PYGL, AFF1, TAB2, CALM2, MRPS22, POLE3, HMGCS1, EIF2S1, RAB11B, UCKL1, HERC6, PSMD6, MT2A, PLEKHA5, PRPSAP1,
ATP7B, GCLM, AK2, TUBGCP4, SUV39H1, BRCC3, DSTN, NME2P1, FLNC, TPM4, RTRAF, UNC45A, CYC1, CDCP1, UBE2C, TBK1, ALDH2, CISD2, ITGB4, KRT81, ARHGAP12, RALB, TRIP6, CEP72, SPR,
NDUFAB1, WEE1, ERP44, ANXA2, NAV3, IL18, SNRPF, TWF2, YRDC, CCT5, SELENOK, UBXN2B, SKI, ARNT, COX4I1, TGM2, ARPC3, NAA50, S100A4, MAD1L1, RBMS2, SMURF2, HYLS1, OFD1, NIPSNAP2,
RPL13A, EPHB2, CCDC117, SLC19A1, CTBP1, DARS1, NFX1, ANXA3, ATP5F1C, PSMC5, SLC16A7, TBCD, CHCHD3, PRPS1, ZNF280D, TCP1, SBDS, MED19, TK1, CNTROB, KPNA1, IRS1, P4HB, SKP1, PODXL,
ATP6V1E1, DTYMK, REXO2, ISY1, RPL7L1, NAPA, COMTD1, GNG12, FBXO11, ISYNA1, DNAJC3, MICAL2, SNRPGP15, KRT6A, C2CD5, C1GALT1, GPM6B, FITM2, POLR1D, TXN2, ERH, NUP93, POLR3C, LRRC8C, TNPO3,
DNAAF5, RINT1, CCN2, PSMB2, GGT2P, UBR3, FIS1, PFDN6, DCUN1D3, MIS18BP1, YWHAB, AXIN1, THBD, TP53RK, DBI, MYO9B, DR1, EXOSC5, SAFB, SCFD1, URM1, SETD1A, PRPS2, FBP1, CMC2,
LIMCH1, EEF1B2, KIFBP, ENDOG, RPL7, NCDN, RRAGA, GSTT1, FASTKD2, YWHAH, ATP5PD, SCO2, RPL9, GALE, COL1A1, RPS15A, PSMD11, NIPSNAP3A, XAB2, RPLP0P6, BNIP2, SDHAF3

Gene set: PMC7668614-pone.0242384.s071.xlsx-S14-Li-435-to-1oT-435 Up DN-Gene Symbol 1
Study: PMC7668614
